Disease: autosomal recessive nonsyndromic deafness 102
Species: Rattus norvegicus
Database: Alliance of Genome Resources disease annotations
Description: An autosomal recessive nonsyndromic deafness that has material basis in mutation in the EPS8 gene on chromosome 12p12.
Identifier: DOID:0110463
Synonyms: autosomal recessive deafness 102; AUTOSOMAL RECESSIVE NONSYNDROMIC HEARING LOSS 102; DFNB102; EPS8-related condition
Parent terms: is a autosomal recessive nonsyndromic deafness
Evidence codes: IEA electronic annotation

Associated genes (1):
- Eps8 (EGFR pathway substrate 8, signaling adaptor): implicated via orthology, IEA based on EPS8 (Hsa)
